histone binding
Dictyostelium discoideum, Gene Ontology annotations

Binding to a histone, any of a group of water-soluble proteins found in association with the DNA of eukaryotic or archaeal chromosomes. They are involved in the condensation and coiling of chromosomes during cell division and have also been implicated in gene regulation and DNA replication. They may be chemically modified (methylated, acetlyated and others) to regulate gene transcription.

Identifier: GO:0042393
Parent terms: is a protein binding
Aspect: molecular function
Evidence codes: IBA biological aspect of ancestor; IDA direct assay; IEA electronic annotation; ISS sequence or structural similarity

Genes annotated directly (5):
- nap1 (hypothetical protein): enables, ISS; IBA
- cnrP (importin 9): enables, ISS
- DDB_G0285205 (CHR group protein): enables, IEA
- ssrp1 (FACT complex subunit SSRP1): enables, IDA PMID:29764934; IBA
- wdr5 (WD40 repeat-containing protein): enables, ISS

Genes annotated directly: enables, IBA (21):
DDB_G0278269 DDB_G0283565 DDB_G0293984 DDB_G0284171 DDB_G0293012 DDB_G0281091 asf1 spt6 DDB_G0272460 rbbD ino80 DDB_G0277369 DDB_G0280705 DDB_G0268224 DDB_G0271982 DDB_G0291896 DDB_G0281521 DDB_G0278701 DDB_G0271292 DDB_G0271948 DDB_G0267638
